Genes with Mutations Associated with Hereditary Breast and/or Ovarian Cancer Syndrome
Homo sapiens, Enrichr library Elsevier Pathway Collection

Set type: genes taking part in a curated pathway
Resource: http://www.transgene.ru/disease-pathways/

Genes (9):
AKT1, BRCA1, BRCA2, CHEK2, MLH1, MTOR, PIK3CA, PTEN, TP53
